# Ebola 30 min

Organism: Homo sapiens
Source: Enrichr library Enrichr Users Contributed Lists 2020
Set type: gene lists contributed by users
Resource: https://maayanlab.cloud/Enrichr

Genes (656):
VGLL4 ZEB2 LRRC8C LILRA4 PTTG3P LILRB5 ANKRD44 KSR1 CEP170 GBP2 ANKRD28 BRWD1 RLF GALNT3 TMCC1 TBXAS1 UGP2 MFAP3 YPEL4 SEC22B ZNF670 ZBTB41 PLEK SMCHD1 KLHL24
CHCHD7 AMZ2 UVRAG DHRS13 B3GNT5 TMEM51 LILRA6 CST7 PHTF2 MGAT2 ARHGAP15 LRRC37A2 FOXQ1 PRKCA ANKDD1A CCT2 CHKA MGLL NLRP3 NCOA5 BDH2 BCAT1 GUCA1A PCF11 EPSTI1
WNT5B PHF13 BNIP3 LRRC37A3 GSTM1 ADAM12 TAOK1 STK17B PIGW CD109 NKTR PARP9 GPNMB COLEC12 FNDC3B VPS8 TMEM14DP MBNL2 LRRFIP2 P4HA1 GUF1 ARSG MEF2C ZFP36 SLC12A8
KIAA0232 TAF15 USP37 CLOCK TNFAIP8 S100PBP RHOT1 MBP RNASE3 RNF169 SAV1 ZNF136 SLC2A3 MAP3K8 ARHGAP5 ZCCHC7 TRIB2 TSLIG3A NDRG1 PPP1R3B SLCO4A1 AUH API5 RCHY1 SUZ12
ZEB1 PAPOLG NDUFB8 SLC2A5 UMPS BRWD3 SIAH2 ALDOC PTPN2 EML4 SMG7 GADD45B CUL5 EIF2AK1 EVL FBXL20 PPFIA1 ATP11B IL1A SLC25A36 PTTG2 UBE4B IKZF1 SEC31A NR2C2
CHSY1 DPY19L3 MTSS1 MAT2A PTGS2 PPHLN1 REEP5 TPCN1 WSB1 NPEPPS EIF4E2 REEP3 SH3BP2 PLXNA1 NUCKS1 GART UFM1 EEF2K PRC1 MCPH1 RFXAP MPEG1 UGCG DNAJB2 ATP6V0A2
CHD2 BCL10 SFPQ EIF5 IL16 ISG20 DYRK2 ZNF407 SERF1A IREB2 EGLN1 DIS3L SOD2 PNKD ZNF333 CLK3 VAT1 PPIL4 NAB2 KCNK6 ATP2A2 TMEM140 GBP1 PAICS DNAJB6
MS4A4E PCSK7 ELL3 SIRPA SLC17A5 ST8SIA4 FARP2 APOE CASP8AP2 NOL3 KCTD11 IFIT3 DCLRE1C HSPH1 TRIB3 PCGF3 HSPA1B MSC CBFA2T2 CAMK2G APOBEC3G WTAP HDAC9 AGPAT4 PCNA
PARP6 CUL1 TXNIP FMNL3 SETMAR MGAT4A PA2G4 ZBTB24 S100A6 RASGRP1 SH3RF1 CD47 NAGS IAPP CKLF TNS1 ITGA5 GOSR1 ZC3HAV1 CENPL P2RY6 LILRB1 LILRA1 ALCAM EIF2AK4
NT5DC2 TMTC2 ZNF397 PMM2 ABCB1 RASA4B NUDT15 ITPKB ZNF638 PLD1 CREB5 TRAF3 PRKD3 ZNF124 BTG1 DENND3 PTGFRN ABAT SRXN1 PPP2R5C ENO2 CST3 EGLN3 RXRA TMEM116
GLIPR1 G0S2 SLC25A13 PCTP TRERF1 MYLK TUBB2B ARMC8 NLRP2 KISS1R NSUN4 PPIL1 CD300A ITPR2 NR4A1 FBXO9 SLC22A4 COCH CIITA TMEM14C PFKFB4 ARHGAP26 PHF10 PPP1R7 CDS1
UBL3 PDK3 NCAPG CFL2 IRS2 LILRA3 VMO1 TNFRSF10D ACTN4 TXNDC5 CEP152 RBMS1 RRS1 FEZ2 LCORL PREPL NUB1 APOBEC3H POU2F1 PPFIBP1 FABP3 TMTC1 YAF2 MASP2 PDE4DIP
ADAMTSL4 ERF SERTAD2 RHOBTB3 SESN1 BATF GPR82 SBF2 MFN1 SNN CEBPB CSTF2T IRAK2 ADM LRCH3 CNOT6L LDLR NET1 FAM20A NUP35 PCYT1B SSBP2 JMY PABPC3 SLC25A29
ZC3HAV1L GJB2 SLC25A37 SLC37A3 ANTXR2 BARD1 RAB3GAP2 CDC20 ELP3 ARRDC2 ATP2C1 RAB20 ZFP36L2 CEP57 GTPBP2 NAIP EPS8 IER2 APOBEC3B TBC1D23 ZNF12 CD180 ANKZF1 RARA DACT3
STARD4 TAF9B CARD9 ZNF292 DIDO1 FGFR1OP2 SOCS3 PDCD1LG2 TFB2M GUCA1ANB-GUCA1A PFKFB3 IL7 BLNK RIOK2 FLT1 GGA2 TUFT1 SLC18A2 WDR33 GBP3 ARV1 BCL2A1 ZC3H6 FAM53A PHF21A
MXD1 KLHL28 CD200R1 CFLAR FNBP1L MEIS3P1 POLD3 TNFRSF10C TPM1 GYS1 CNOT7 NRIP3 ANKRD37 ANKRD13A TBC1D9 EPDR1 GCNT1 ITPR1 CTTNBP2 SLC16A14 PRPF18 CRLF2 ID3 MAPKAP1 SPECC1
RASAL2 TMEM185B QSER1 NFKBIZ APCDD1 FRY WDR54 NOM1 LRRC37A RNPC3 SPRED1 UBE2E3 MITF RNASE2 GATAD2A ELAC1 SOCS6 KRT10 TRIP12 TULP3 MAN1C1 TLR4 DNAJA4 NR4A2 TNFRSF10B
GCLC AHNAK FRS2 SPAG5 FMNL2 NLRC5 NIP7 TOB1 IRF8 SLC2A1 AHR TM2D1 PALLD GM2A TOB2 PDSS1 RNASE4 TAS2R14 BAG1 MXI1 EHF ATP1B1 MS4A4A SLC25A25 SERTAD3
JUNB MPI CTSC NLRP7 CD74 CD53 RPS24 SLC16A6 TMEM107 APOBEC3F SORL1 SERF1B GIT2 TP53 WASF3 IER5 LRRC37B RFTN1 SNAPC1 FAM107B SCHIP1 SLC2A14 PARD6B COMMD5 TDRD6
RASA4 GSTM5 USP11 ZFP90 KDELR2 PIK3AP1 TSPYL5 CAPZA2 OXR1 TNFRSF10A ZBTB25 ZNF451 PRKAR1A SLAMF8 EHD1 MCL1 MCTP1 ABCB4 OGT SLAMF7 RNF103 BCLAF1 JUN TMED5 MYO1E
RDH13 RPS4X GTF3A SP110 ABCC3 DDX17 STRN3 TARDBP LIN7A TMEM138 TMEM65 DUSP6 BACE1 ZXDC LILRB2 TRAM2 NUAK2 SACK1D MYLIP EBF1 NPL DNAJC6 PIAS2 ZNF436 YPEL2
CHST11 CAT PTTG1 DEF6 ATF5 SYK IL1RAP PPFIBP2 CRBN DNAJB4 IFIH1 SFT2D1 PER1 LIMS1 BBX BMP6 TOMM40 RECK TMEM14EP GLIS3 ANGEL2 TCF7L2 PPME1 MAP6D1 GIMAP4
NRP1 ATPAF1 PGK1 MEIS3P2 ARRDC3 CHAC2 HEY1 SVIL CDK6 RAB22A VASH1 PSPH SPAG9 NAPB PPIA TLK1 SIDT2 NPHP3 FOSL2 MEIS3 CAB39L RUFY2 THAP2 SERPINE1 CIRBP
TSPAN2 DDIT3 RBAK SESN2 MTBP AVPI1 ZWINT ALG13 SOS1 FOXJ2 RIN3 PPARD ZFP36L1 SEMA3C SEC24A MAP3K5 SPRY4 ANKRD11 APOBEC3D SP3 FYN HSPA4 CD200R1L PABPC1 EMP1
TRPS1 NDUFB6 EPC1 BID FHL1 BNIP3L DIP2C TRRAP PLEKHA5 APBB1IP ETNK1 FRMD4A PAIP1 TMEM14B RALA PDK1 NFXL1 IL4R VEGFA FAM76B MYADM ETV3 MAN2A2 SORT1 RHOB
CLNS1A FASTKD5 PRDM2 HK2 USP46 RSBN1 GLUL DDIT4 LY9 VEZT SLC12A9 MEF2D CDC42EP3 POFUT4 BAG3 SPACDR DMXL1 PIGA FGD2 TNFRSF11A LRRFIP1 CD36 CUL3 RGS2 RAP2B
RAB11FIP3 TSC22D3 GPI SPON2 LILRA2 RNF130
